Organism: Mus musculus
Source: Mouse Genome Informatics, Mammalian Phenotype annotations of single-gene genotypes

Genes whose perturbation gives this phenotype (2):
- Sig (sightless): Sig/Sig
- Lmx1a (LIM homeobox transcription factor 1 alpha): Lmx1a<dr-10J>/Lmx1a<dr-10J>

Further genes annotated to more specific terms (244):
Acan, Actb, Actg1, Adgrv1, Alg10, Ap1g1, Ap3d1, Apoe, Atoh1, Atp2b2, Atp6v0a4, Atp6v1b1, Atp8b1, Baiap2l2, Barhl1, Bbs1, Bbs4, Bdnf, Bmp4, Bsn, Cachd1, Cacna1d, Calca, Casp3, Cc2d2a,
Cdc14a, Cdh23, Cdkn1b, Cdkn2d, Ceacam16, Celsr1, Chd7, Chrna10, Chrna9, Cib2, cir, Cldn11, Cldn14, Cldn9, Clic5, Clrn1, Cm, Cmah, Cobl, Col11a1, Col11a2, Col4a3, Col9a1, cosa, Crsl,
Cys1, Dchs1, Duox2, Dvl3, Ednrb, Elmod1, Elmod3, Emx2, Eps8, Eps8l2, Ercc1, Ercc6, Ercc8, Espn, Espnl, Esr2, Eya1, Fas, Fat4, Fbxo2, Fgf20, Fgf3, Fgfr1, Fgfr3, Fscn2,
Fzd4, Gabra5, Gabrb2, Gabrb3, Gas2, Gata3, Gbx2, Gfi1, Gjb6, Gpsm2, Gpx1, Grid1, Grxcr1, Grxcr2, Gsdme, Gy, Hes1, Hes5, Hgf, hml, Hoxa1, Hoxb2, Hpn, Hr, Ids,
Idua, Igf1, Igf1r, Ildr1, Insc, Jag1, Jag2, Kcne1, Kcnj10, Kcnma1, Kcnq1, Kcnq4, Kit, Klc2, Klhl18, Lama2, Lhfpl5, Loxhd1, Lrp2, Lrp6, Lrrn1, m12Anu, Man2b1, Map3k1, Marveld2,
Mcoln3, Mctp1, Mif, Mir96, Mitf, mix, Mkks, Mks1, Mpv17, Msrb3, Myo15a, Myo3a, Myo6, Myo7a, Naglu, Ndp, Nfkb1, Ngfr, nmf118, Nog, Notch1, Nptn, Nr2f1, Ntrk2, Ntrk3,
Oc90, Ocm, Osbpl2, Otoa, Otof, Otog, Otos, P2rx2, Pax2, Pax8, Pcdh15, Pdzd7, Phex, Pknox2, Pls1, Polg, Pou1f1, Pou3f4, Pou4f3, Ppip5k2, Prickle1, Psap, Ptk7, Ptpn11, Ptprq,
pvt, rda, Rdx, Rest, Ripor2, Ror1, Ror2, S1pr2, Scarb2, Scrib, Sec24b, Shh, Six1, Slc12a2, Slc12a6, Slc12a7, Slc17a8, Slc19a2, Slc1a3, Slc25a13, Slc26a4, Slc26a5, Slc44a2, Slc4a11, Slc4a7,
Slc7a14, Slc7a8, Slitrk6, Smpx, Sobp, Sod1, Sox2, Spry2, Srrm4, Strc, Sun1, Syne4, Synj2, Tbx1, Tecta, Tectb, Thra, Thrb, Tmc1, Tmem43, Tmem63b, Tmie, Tmprss3, Tmtc4, Tomt,
Tpo, Tprn, Triobp, Tshr, Tspan12, Tub, Tyrp1, Ucn, Ush1c, Ush1g, Ush2a, Usp53, Vangl1, Vangl2, Wbp2, Wdpcp, Wfs1, Whrn, Zeb1

Phenotype: abnormal cochlear labyrinth morphology
any structural anomaly in the portion of the membranous labyrinth concerned with the sense of hearing (vs. the vestibular labyrinth, which is concerned with the sense of equilibration) and innervated by the cochlear nerve; it is located within the cochlea of the bony labyrinth, and consists of the cochlear duct, which contains the spiral organ
Identifier: MP:0004426
Synonyms: abnormal labyrinthus cochlearis; abnormal organ of hearing
Parent terms: is a abnormal membranous labyrinth morphology
Child terms with annotated genes: abnormal scala media morphology (245)
